GO term: beta-D-galactose catabolic process via UDP-galactose, Leloir pathway
Species: Mus musculus
Database: Gene Ontology annotations
Description: The chemical reactions and pathways resulting in the breakdown of beta-D-galactose, via the intermediate UDP-galactose.
Identifier: GO:0033499
Synonyms: galactose breakdown via UDP-galactose; galactose catabolism via UDP-galactose; galactose degradation via UDP-galactose; Leloir Pathway
Parent terms: is a galactose catabolic process; is a organophosphate metabolic process; is a carbohydrate derivative metabolic process
Aspect: biological process
Evidence codes: IBA biological aspect of ancestor; IC inferred by curator; IDA direct assay; IEA electronic annotation; IMP mutant phenotype; ISO sequence orthology

Genes annotated directly (6):
- Galk1 (galactokinase 1): acts upstream of or within, IC PMID:10915771; IC (occurs in heart) PMID:14741191; IC (occurs in liver) PMID:14741191 | involved in, IMP PMID:10915771; IEA
- Gale (galactose-4-epimerase, UDP): acts upstream of or within, IC (occurs in heart) PMID:14741191; IC (occurs in liver) PMID:14741191 | involved in, IMP PMID:28877911; IBA
- Galm (galactose mutarotase): involved in, IBA; IEA; ISO PMID:30451973
- Pgm1 (phosphoglucomutase 1): involved in, IEA; ISO
- Galt (galactose-1-phosphate uridyl transferase): acts upstream of or within, IC PMID:11286504; IC (occurs in heart) PMID:14741191; IC (occurs in liver) PMID:14741191 | involved in, IMP PMID:8902187; IBA
- Mgat1 (mannoside acetylglucosaminyltransferase 1): acts upstream of or within, IDA PMID:1421759
